Transcription factor: UNCX (UNC homeobox)
Species: Homo sapiens
Database: ChEA3 tissue library, retina
Content: genes co-expressed with the factor in samples of this tissue

Co-expressed genes (300):
NEUROD4 SLC6A3 BTG1 FABP7 HEY2 BTBD8 SEMA5B RPL12P30 OTX2 NEUROD1 AMER2 MMD2 RP11-143N13.3 B3GLCT MRLN GADD45G TRIM9 RASGEF1B ZNF488 RIMBP2 TFAP2E CLK4 ZNF879 ZBTB18 EML4
FRYL LEMD1 MPPED2 NPRL2 CXXC4 LHX4 BAZ2B PRDM1 ARMC8 RP11-174C7.1 MED13L EPC2 CRYBG3 GS1-304P7.1 FAM184B MSL2 NEUROG2 ZNF3 GLCCI1 ANGPTL1 FBXW7 RLF CNOT6L EEPD1 SOX14
EPC1 CCNG2 WNT10A TMEM244 HEYL CSRNP3 ZNF638 CCDC60 ZNF292 STXBP5L RP1-97D16.1 KCNK3 LCORL MARCHF1 DST CADPS CNOT2 CRIP3 PHF3 COMMD3 ILDR2 KDR ASCL1 ZNF143 CHD7
KMT5B SLC6A17 PROKR1 PRRT4 SRRM4 ZNF608 MAB21L1 SYT6 RORB KDM3A GS1-304P7.2 EPHA8 INTS8 RBM6 EMSY WDR33 RP11-174C7.3 RALGPS2 PLCL2 TTC21B RP11-213G2.3 GTF2IRD2B TKTL2 ADGRV1 BMAL1
ZBED8L CABP2 CCDC181 PAN3 ATF7IP EFCAB7 ZFP62 ZNF454 YTHDC1 AASDH SF3B1 ZNF654 FGF17 LHX9 NBEA CCDC174 TRAK1 NIPBL SAP18P2 RSL24D1P1 MOB3B RASA4 QTMAN MLLT10 MAGI1
GLI3 OR10U1P TET1 CTAGE3P SECISBP2 MSI1 TMEM132B LGALS9DP ZNF354C ZNF438 FAM184A PTPRZ1 BHLHE22 ZNF704 RP11-3B12.4 PAPOLG PPP1R21 MEIS1 PKMP3 SAMTOR POU2F1 SCYL3 CIB4 ZXDC IQCB1
MTERF4 RP11-195B21.3 AIF1L ZNF510 TOX3 PAG1 DISP3 MTERF2 C9orf72 STAG1 GRM8 TLE3 ART3 CRB1 RCOR3 TRIB2 GATB PGBD4P3 OR9K1P COX20 SLC22A23 RSRC2 PMS2CL USP47 ABCA17P
MAEL DCAF8 PCBP4 SORCS1 RP11-143N13.4 ZFP37 ARL6 SLC25A27 ANKRD26P4 FBXO42 IGSF9 EPHB2 CLASP2 RBM48 GPM6A ACVR2A FOXP2 PLD4 ZNF502 FAHD2P1 CRACD CERKL ARL14EP PHIP PCM1
P2RY1 SLC1A7 ZEB2 SOX4 NR2E1 SLAIN1 RP11-408A13.2 KDM5B SLCO5A1 PTBP2 ANKRD20A2P SORCS2 RP11-606P2.1 UBN2 PSPC1 DNMT3A NCKAP5 LGR4 GRAMD1C RP11-106M3.2 SLC10A4 RSPO2 AC125232.1 GPBP1 NSG2
CILK1 KLHDC8A ARID4B TOP2B ZNF678 RBM33 SSBP2 UBXN4 PDIK1L KCTD6 RBAK CXCL1P1 STON1 ZFP2 DCTN4 ZSCAN26 GRIK2 NCAM1 CELF6 SMIM20 EML1 MAML3 TRDMT1 CREB1 OLFML2B
SNRPGP10 ZNF596 ARHGEF19 OR9R1P ASCL2 RP11-307F22.2 ZBED5 AKT3 BTAF1 TTC23L ZPR1P1 NRCAM RP11-204M4.1 CYP4F25P ADGRL3 PCF11 ZNF138 HADHAP1 BCLAF1 DENND11 TRIM13 ZNF385D RHBDL3 GRIK3 CRBN
METTL14 PPIEL CH17-64J14.4 SUPT7L SNAPC3 SEC22A MON2 TAL2 IP6K2 NEUROG1 UNGP3 PRICKLE2 WDR19 SNX18P4 COA5 AUH ZNF318 ATAD2B BEND5 SEPSECS ANKRD33B RP11-311B14.1 PPFIA2 FAT3 ANKZF1
